Relations of Homo sapiens MOV10 in curated interaction databases, through Pathway Commons (part 1 of 2)

MOV10 interacts with AARS1 (BioGRID) [PMID 22658674]; AASDHPPT (BioGRID) [PMID 22658674]; ABCC5 (BioGRID) [PMID 22658674]; ABCD3 (BioGRID) [PMID 22658674]; ABCF2 (BioGRID) [PMID 22658674]; ABCF3 (BioGRID) [PMID 22658674]; ABI2 (BioGRID) [PMID 22658674]; ABR (BioGRID) [PMID 22658674]; ABT1 (BioGRID) [PMID 33961781]; ACACA (BioGRID) [PMID 22658674]; ACAT2 (BioGRID) [PMID 22658674]; ACBD5 (BioGRID) [PMID 22658674]; ACO1 (BioGRID) [PMID 22658674]; ACSF3 (BioGRID) [PMID 22658674]; ACTL6A (BioGRID) [PMID 22658674]; ACTR1A (BioGRID) [PMID 22658674]; ADAL (BioGRID) [PMID 22658674]; ADARB1 (BioGRID) [PMID 33961781]; ADAT1 (BioGRID) [PMID 22658674]; ADCK1 (BioGRID) [PMID 22658674]; ADIPOR1 (BioGRID) [PMID 22658674]; ADNP2 (BioGRID) [PMID 22658674]; AGGF1 (BioGRID) [PMID 22658674]; AGL (BioGRID) [PMID 22658674]; AGO1 (IntAct/BioGRID) [PMID 17932509, 22658674, 29395067].
MOV10 interacts with AGO2 (IntAct/BioGRID) [PMID 17932509, 29395067, 34517762]; AGO3 (BioGRID) [PMID 29395067]; AGPAT1 (BioGRID) [PMID 22658674]; AGRN (BioGRID) [PMID 22658674]; AHCTF1 (BioGRID) [PMID 22658674]; AHCY (IntAct) [PMID 28877994]; AHCYL1 (BioGRID) [PMID 22658674]; AIM2 (IntAct/BioGRID) [PMID 25665578]; AIRIM (BioGRID) [PMID 22658674]; AKAP1 (BioGRID) [PMID 32877691]; AKAP8L (BioGRID) [PMID 22658674]; ALAS1 (BioGRID) [PMID 22658674]; ALDH18A1 (BioGRID) [PMID 22658674]; ALDOC (BioGRID) [PMID 22658674]; ALG1 (BioGRID) [PMID 22658674]; ALG13 (BioGRID) [PMID 29395067]; AMOTL1 (BioGRID) [PMID 22658674]; ANAPC1 (BioGRID) [PMID 22658674]; ANAPC13 (BioGRID) [PMID 22658674]; ANKHD1 (BioGRID) [PMID 22658674]; ANKHD1-EIF4EBP3 (BioGRID) [PMID 22658674]; ANKRD49 (BioGRID) [PMID 22658674]; ANKRD52 (BioGRID) [PMID 22658674]; ANLN (BioGRID) [PMID 31586073]; ANXA1 (BioGRID) [PMID 22658674].
MOV10 interacts with ANXA7 (BioGRID) [PMID 22658674]; AOC2 (BioGRID) [PMID 22658674]; AP1S1 (BioGRID) [PMID 22658674]; AP2A2 (BioGRID) [PMID 22658674]; APBB3 (BioGRID) [PMID 22658674]; APEH (BioGRID) [PMID 22658674]; APH1A (BioGRID) [PMID 22658674]; APMAP (BioGRID) [PMID 22658674]; APOBEC3D (IntAct/BioGRID) [PMID 28514442, 33961781]; APOBEC3G (BioGRID) [PMID 29258557]; APP (IntAct/BioGRID) [PMID 25959826]; ARFIP2 (BioGRID) [PMID 22658674]; ARHGAP24 (BioGRID) [PMID 36168627]; ARHGEF2 (BioGRID) [PMID 22658674]; ARHGEF4 (BioGRID) [PMID 22658674]; ARID1A (BioGRID) [PMID 22658674]; ARL2 (BioGRID) [PMID 22658674]; ARL2BP (BioGRID) [PMID 22658674]; ARMH3 (BioGRID) [PMID 22658674]; ARPC1B (BioGRID) [PMID 22658674]; ARPC4 (BioGRID) [PMID 22658674]; ARPC5L (BioGRID) [PMID 22658674]; ASB13 (BioGRID) [PMID 22658674]; ASB8 (BioGRID) [PMID 22658674]; ASCC3 (BioGRID) [PMID 22658674].
MOV10 interacts with ASF1B (BioGRID) [PMID 22658674]; ATF1 (BioGRID) [PMID 29884807]; ATF4 (BioGRID) [PMID 22658674]; ATF6B (BioGRID) [PMID 22658674]; ATG12 (IntAct) [PMID 17353931]; ATG16L1 (BioGRID) [PMID 22658674]; ATG4B (BioGRID) [PMID 22658674]; ATP5F1A (BioGRID) [PMID 22658674]; ATP5MC3 (BioGRID) [PMID 22658674]; ATP5MF-PTCD1 (BioGRID) [PMID 22658674]; ATP6AP1 (BioGRID) [PMID 22658674]; ATP6V0B (BioGRID) [PMID 22658674]; ATP6V1B2 (BioGRID) [PMID 22658674]; ATP6V1C1 (BioGRID) [PMID 22939629]; ATP6V1F (BioGRID) [PMID 22658674]; ATXN2 (BioGRID) [PMID 22658674, 29395067]; AURKB (IntAct/BioGRID) [PMID 32707033]; AVEN (BioGRID) [PMID 22658674]; B2M (IntAct) [PMID 26439010]; B4GALT4 (BioGRID) [PMID 22658674]; BABAM1 (BioGRID) [PMID 22658674]; BACE1 (BioGRID) [PMID 22658674]; BACH1 (BioGRID) [PMID 22658674]; BAG4 (BioGRID) [PMID 22658674]; BAP1 (BioGRID) [PMID 35446349].
MOV10 interacts with BARD1 (BioGRID) [PMID 22990118]; BCAP31 (BioGRID) [PMID 22658674]; BCAR1 (IntAct/BioGRID) [PMID 28007913, 33001583]; BCLAF1 (BioGRID) [PMID 22658674]; BID (BioGRID) [PMID 22658674]; BIN1 (BioGRID) [PMID 22658674]; BMI1 (IntAct/DIP/BioGRID) [PMID 20543829, 34316702]; BMP8B (BioGRID) [PMID 22658674]; BNIP2 (BioGRID) [PMID 22658674]; BOD1 (BioGRID) [PMID 22658674]; BRCA1 (BioGRID) [PMID 26831064]; BRD7 (BioGRID) [PMID 30940648]; BTRC (BioGRID) [PMID 22658674, 36199071]; C14orf93 (BioGRID) [PMID 22658674]; C16orf87 (BioGRID) [PMID 22658674]; C1orf21 (BioGRID) [PMID 22658674]; C1orf43 (BioGRID) [PMID 22658674]; C8orf33 (BioGRID) [PMID 22658674]; C8orf82 (BioGRID) [PMID 32877691]; C9orf40 (BioGRID) [PMID 22658674]; CALM1 (BioGRID) [PMID 22658674]; CALM2 (BioGRID) [PMID 22658674]; CALM3 (BioGRID) [PMID 22658674]; CAND1 (IntAct/BioGRID) [PMID 21145461]; CANT1 (BioGRID) [PMID 22658674].
MOV10 interacts with CARD10 (IntAct/BioGRID) [PMID 30833792]; CAT (BioGRID) [PMID 22658674]; CAV1 (BioGRID) [PMID 22658674]; CAVIN2 (BioGRID) [PMID 35831314]; CBX4 (IntAct) [PMID 21282530]; CBX6 (IntAct/DIP/BioGRID) [PMID 20543829, 21282530, 33961781]; CBX7 (IntAct/DIP/BioGRID) [PMID 20543829, 33961781]; CBX8 (IntAct/DIP/BioGRID) [PMID 20543829, 21282530]; CCDC134 (BioGRID) [PMID 22658674]; CCDC25 (BioGRID) [PMID 22658674]; CCDC51 (BioGRID) [PMID 22658674]; CCDC66 (BioGRID) [PMID 29395067]; CCDC97 (BioGRID) [PMID 22658674]; CCNF (BioGRID) [PMID 36114006]; CCNG1 (BioGRID) [PMID 22658674]; CCNYL1 (BioGRID) [PMID 22658674]; CCP110 (BioGRID) [PMID 22658674]; CCT7 (BioGRID) [PMID 22658674]; CD2BP2 (BioGRID) [PMID 22658674]; CDC16 (BioGRID) [PMID 22658674]; CDC20 (BioGRID) [PMID 22658674, 29395067]; CDC37 (BioGRID) [PMID 22658674]; CDC40 (BioGRID) [PMID 22658674]; CDC42SE1 (BioGRID) [PMID 22658674]; CDH24 (BioGRID) [PMID 22658674].
MOV10 interacts with CDKN2A (BioGRID) [PMID 22658674]; CDYL2 (BioGRID) [PMID 22658674]; CELF1 (BioGRID) [PMID 29395067]; CELF2 (BioGRID) [PMID 29395067]; CENPB (IntAct/BioGRID) [PMID 27173435]; CENPJ (BioGRID) [PMID 22658674]; CENPO (BioGRID) [PMID 22658674]; CEP135 (IntAct) [PMID 35709258]; CEP152 (IntAct) [PMID 35709258]; CEP164 (BioGRID) [PMID 22658674]; CEP192 (BioGRID) [PMID 22658674]; CEP250 (BioGRID) [PMID 22658674, 23443559]; CEP350 (BioGRID) [PMID 29395067]; CEP63 (IntAct) [PMID 35709258]; CEP78 (BioGRID) [PMID 22658674]; CEP85 (BioGRID) [PMID 22658674, 29395067]; CEP95 (BioGRID) [PMID 22658674]; CFAP97 (BioGRID) [PMID 29395067]; CFL2 (IntAct/BioGRID) [PMID 30833792]; CFTR (IntAct/BioGRID) [PMID 26618866]; CHCHD1 (BioGRID) [PMID 32877691]; CHD3 (BioGRID) [PMID 22658674]; CHMP1A (BioGRID) [PMID 22658674]; CHMP4C (BioGRID) [PMID 31586073]; CHMP7 (BioGRID) [PMID 22658674].
MOV10 interacts with CHP1 (BioGRID) [PMID 22658674]; CHTF8 (BioGRID) [PMID 22658674]; CHTOP (BioGRID) [PMID 22658674]; CIAO3 (BioGRID) [PMID 22658674]; CIPC (BioGRID) [PMID 22658674]; CIRBP (BioGRID) [PMID 22658674]; CKAP4 (BioGRID) [PMID 22658674]; CKB (BioGRID) [PMID 22658674]; CLASP2 (BioGRID) [PMID 22658674]; CLCN6 (BioGRID) [PMID 22658674]; CLHC1 (BioGRID) [PMID 22658674]; CLK3 (BioGRID) [PMID 22658674]; CLK4 (BioGRID) [PMID 22658674]; CLTA (BioGRID) [PMID 35271311]; CLTCL1 (BioGRID) [PMID 22658674]; CMPK1 (BioGRID) [PMID 22658674]; CMTR1 (BioGRID) [PMID 30320910]; CNDP2 (BioGRID) [PMID 22658674]; CNOT1 (BioGRID) [PMID 29395067]; COA3 (BioGRID) [PMID 22658674]; COL4A3 (BioGRID) [PMID 22658674]; COL7A1 (BioGRID) [PMID 22658674]; COMMD3 (BioGRID) [PMID 22658674]; COMMD9 (BioGRID) [PMID 22658674]; COPA (BioGRID) [PMID 22658674].
MOV10 interacts with COPB1 (BioGRID) [PMID 22658674]; COPRS (BioGRID) [PMID 22658674]; COPS4 (BioGRID) [PMID 22658674]; COPS5 (IntAct/BioGRID) [PMID 21145461]; COQ8A (IntAct/BioGRID) [PMID 32707033]; COQ9 (BioGRID) [PMID 22658674]; COX5B (BioGRID) [PMID 22658674]; CPEB1 (IntAct/BioGRID) [PMID 35140242]; CPEB4 (BioGRID) [PMID 29395067]; CPNE8 (BioGRID) [PMID 22658674]; CPSF1 (BioGRID) [PMID 22658674]; CPSF7 (BioGRID) [PMID 22658674]; CPT1A (BioGRID) [PMID 22658674]; CRCP (BioGRID) [PMID 22658674]; CREB3 (BioGRID) [PMID 22658674]; CREB3L4 (BioGRID) [PMID 22658674]; CREBZF (BioGRID) [PMID 22658674]; CRKL (BioGRID) [PMID 22658674]; CRLF1 (BioGRID) [PMID 22658674]; CS (BioGRID) [PMID 22658674]; CSAD (BioGRID) [PMID 22658674]; CSDE1 (BioGRID) [PMID 29395067]; CSNK2A1 (DIP) [PMID 20543829]; CSNK2B (DIP) [PMID 20543829]; CSTF2 (BioGRID) [PMID 22658674].
MOV10 interacts with CTBP1 (IntAct) [PMID 31041561]; CTDNEP1 (BioGRID) [PMID 22658674]; CTDSP2 (BioGRID) [PMID 22658674]; CTNNB1 (BioGRID) [PMID 22658674]; CTSL (BioGRID) [PMID 22658674]; CTTN (IntAct) [PMID 28877994]; CUL2 (BioGRID) [PMID 22658674]; CUL3 (IntAct/BioGRID) [PMID 21145461]; CUL5 (BioGRID) [PMID 29258557]; CYB5B (BioGRID) [PMID 22658674]; CYB5R3 (BioGRID) [PMID 22658674]; CYC1 (BioGRID) [PMID 22658674]; DAGLA (BioGRID) [PMID 22658674]; DAP3 (BioGRID) [PMID 29395067]; DAZL (BioGRID) [PMID 29395067]; DBN1 (BioGRID) [PMID 22658674]; DCAF1 (BioGRID) [PMID 22658674]; DCAF12 (IntAct/BioGRID) [PMID 28514442, 33961781]; DCAF4 (BioGRID) [PMID 37689310]; DCAF6 (BioGRID) [PMID 22658674, 36688959]; DCAF7 (DIP) [PMID 20543829]; DCP1A (BioGRID) [PMID 29395067]; DCP1B (BioGRID) [PMID 29395067]; DCTN1 (BioGRID) [PMID 22658674]; DDAH1 (BioGRID) [PMID 22658674].
MOV10 interacts with DDOST (BioGRID) [PMID 22658674]; DDR1 (BioGRID) [PMID 22658674]; DDRGK1 (BioGRID) [PMID 32807901]; DDX21 (IntAct/BioGRID) [PMID 33961781, 35107372]; DDX24 (BioGRID) [PMID 22658674]; DDX28 (BioGRID) [PMID 32877691]; DDX41 (BioGRID) [PMID 22658674]; DDX42 (BioGRID) [PMID 22658674]; DDX59 (BioGRID) [PMID 22658674]; DDX6 (IntAct/BioGRID) [PMID 29395067, 35107372]; DERPC (BioGRID) [PMID 22658674]; DES (BioGRID) [PMID 22658674]; DESI1 (BioGRID) [PMID 22658674]; DFFA (BioGRID) [PMID 22658674]; DGCR8 (IntAct/BioGRID) [PMID 28514442, 33961781]; DHX15 (BioGRID) [PMID 22658674]; DHX30 (BioGRID) [PMID 22658674]; DHX36 (BioGRID) [PMID 29395067]; DHX38 (BioGRID) [PMID 22658674]; DHX57 (BioGRID) [PMID 29395067]; DHX8 (BioGRID) [PMID 22658674]; DHX9 (BioGRID) [PMID 22658674]; DICER1 (BioGRID) [PMID 35831314]; DKC1 (BioGRID) [PMID 22658674]; DLGAP4 (BioGRID) [PMID 22658674].
MOV10 interacts with DMAC2 (BioGRID) [PMID 22658674]; DMTN (BioGRID) [PMID 22658674]; DNA2 (BioGRID) [PMID 22658674]; DNAAF5 (BioGRID) [PMID 22658674]; DNAJB4 (BioGRID) [PMID 22658674]; DNAJC9 (BioGRID) [PMID 22658674]; DOCK7 (BioGRID) [PMID 22658674]; DOT1L (BioGRID) [PMID 35850772]; DPH1 (BioGRID) [PMID 22658674]; DPH5 (BioGRID) [PMID 22658674]; DPH7 (BioGRID) [PMID 22658674]; DSN1 (BioGRID) [PMID 22658674]; DTYMK (BioGRID) [PMID 22658674]; DYRK1A (BioGRID) [PMID 22658674, 30773093]; DYRK2 (IntAct/BioGRID) [PMID 32707033]; DZIP3 (BioGRID) [PMID 29395067]; E2F1 (BioGRID) [PMID 22658674]; E2F2 (BioGRID) [PMID 22658674]; E2F4 (BioGRID) [PMID 22658674]; E4F1 (IntAct/BioGRID) [PMID 28514442]; EBP (BioGRID) [PMID 22658674]; ECHS1 (BioGRID) [PMID 22658674]; ECT2 (BioGRID) [PMID 31586073]; EDC3 (BioGRID) [PMID 29395067]; EDC4 (BioGRID) [PMID 22658674, 29395067].
MOV10 interacts with EDF1 (BioGRID) [PMID 22658674]; EEF1A1 (BioGRID) [PMID 22658674]; EEF1B2 (BioGRID) [PMID 22658674]; EFCAB11 (BioGRID) [PMID 22658674]; EFEMP1 (BioGRID) [PMID 22658674]; EFNA4 (BioGRID) [PMID 22658674]; EGFLAM (BioGRID) [PMID 22658674]; EHMT2 (BioGRID) [PMID 22658674]; EIF1AD (BioGRID) [PMID 22658674]; EIF2AK2 (IntAct/BioGRID) [PMID 21903422, 32707033]; EIF4ENIF1 (BioGRID) [PMID 29395067]; EIF4H (BioGRID) [PMID 22658674]; EIF6 (BioGRID) [PMID 35831314]; ELAVL1 (BioGRID) [PMID 29395067]; ELAVL2 (IntAct/BioGRID) [PMID 28514442, 33961781]; ELOC (BioGRID) [PMID 29258557]; ELOVL1 (BioGRID) [PMID 22658674]; ELP2 (BioGRID) [PMID 22658674]; EMC10 (BioGRID) [PMID 22658674]; EMC4 (BioGRID) [PMID 22658674]; EMC8 (BioGRID) [PMID 22658674]; EMD (BioGRID) [PMID 22658674]; EMSY (BioGRID) [PMID 22658674]; ENDOD1 (BioGRID) [PMID 22658674]; ENOPH1 (BioGRID) [PMID 22658674].
MOV10 interacts with EP300 (BioGRID) [PMID 33742100]; EPN1 (BioGRID) [PMID 22658674]; EPOP (BioGRID) [PMID 22658674]; EPS15L1 (BioGRID) [PMID 22658674]; ERAP1 (BioGRID) [PMID 22658674]; ERG28 (BioGRID) [PMID 22658674]; ESCO2 (BioGRID) [PMID 22658674]; ESPL1 (BioGRID) [PMID 22658674]; ESR1 (IntAct/BioGRID) [PMID 31527615, 33731348]; ESR2 (BioGRID) [PMID 29509190]; ETFDH (BioGRID) [PMID 22658674]; ETV5 (BioGRID) [PMID 22658674]; EXD2 (BioGRID) [PMID 32877691]; EXOC2 (BioGRID) [PMID 22658674]; EXOC7 (BioGRID) [PMID 22658674]; EXOSC10 (BioGRID) [PMID 22658674]; EXOSC8 (BioGRID) [PMID 22658674]; EZH2 (BioGRID) [PMID 27634302, 36517590]; F2RL1 (BioGRID) [PMID 22658674]; FAM111B (BioGRID) [PMID 22658674]; FAM120A (BioGRID) [PMID 29395067, 33961781]; FAM120C (BioGRID) [PMID 29395067]; FAM168A (BioGRID) [PMID 22658674]; FAM50A (BioGRID) [PMID 22658674]; FAM83G (BioGRID) [PMID 22658674].
MOV10 interacts with FAM89B (BioGRID) [PMID 22658674]; FAM98B (BioGRID) [PMID 22658674]; FANCI (BioGRID) [PMID 22658674]; FANCM (BioGRID) [PMID 22658674]; FASTK (IntAct/BioGRID) [PMID 32707033]; FBL (IntAct/BioGRID) [PMID 22658674, 29568061]; FBXO30 (BioGRID) [PMID 22658674]; FBXO38 (BioGRID) [PMID 22658674]; FBXO5 (BioGRID) [PMID 22658674]; FBXW11 (IntAct/BioGRID) [PMID 25515538, 28514442]; FBXW7 (BioGRID) [PMID 22658674]; FCHSD1 (BioGRID) [PMID 22658674]; FDPS (BioGRID) [PMID 22658674]; FEN1 (BioGRID) [PMID 22658674]; FGF11 (BioGRID) [PMID 28027390]; FGF13 (BioGRID) [PMID 33961781]; FGF8 (IntAct/BioGRID) [PMID 28514442]; FIRRE (BioGRID) [PMID 22658674]; FKBP5 (BioGRID) [PMID 35271311]; FLAD1 (BioGRID) [PMID 22658674]; FMR1 (IntAct/BioGRID) [PMID 29395067, 32525608]; FNBP4 (BioGRID) [PMID 22658674]; FOXG1 (IntAct/BioGRID) [PMID 25609649]; FOXL2 (IntAct/BioGRID) [PMID 25609649]; FOXQ1 (IntAct/BioGRID) [PMID 25609649].
MOV10 interacts with FOXRED1 (BioGRID) [PMID 22658674]; FTH1P3 (BioGRID) [PMID 22658674]; FUBP3 (IntAct/BioGRID) [PMID 29395067, 30833792]; FUNDC2 (BioGRID) [PMID 22658674]; FUS (IntAct/BioGRID) [PMID 27460707, 29884807]; FYCO1 (BioGRID) [PMID 22658674]; FYTTD1 (BioGRID) [PMID 22658674]; FZR1 (BioGRID) [PMID 33306668]; G3BP1 (BioGRID) [PMID 22658674, 26777405]; G3BP2 (BioGRID) [PMID 29395067]; GABARAP (IntAct) [PMID 20562859]; GABARAPL1 (IntAct/BioGRID) [PMID 20562859, 22658674]; GABARAPL2 (IntAct) [PMID 20562859]; GALNT1 (BioGRID) [PMID 22658674]; GALNT10 (BioGRID) [PMID 22658674]; GARRE1 (BioGRID) [PMID 29395067]; GATA3 (IntAct/BioGRID) [PMID 35140242]; GATAD1 (BioGRID) [PMID 22658674]; GCHFR (BioGRID) [PMID 22658674]; GEMIN5 (BioGRID) [PMID 22658674]; GET4 (BioGRID) [PMID 22658674]; GGA3 (BioGRID) [PMID 22658674]; GID4 (BioGRID) [PMID 22658674]; GID8 (BioGRID) [PMID 22658674]; GIGYF1 (BioGRID) [PMID 29395067].
MOV10 interacts with GIPC3 (BioGRID) [PMID 22658674]; GIT2 (BioGRID) [PMID 22658674]; GLDC (BioGRID) [PMID 34244482]; GLE1 (BioGRID) [PMID 29395067]; GLUD2 (BioGRID) [PMID 22658674]; GMEB2 (BioGRID) [PMID 22658674]; GNB1 (IntAct/BioGRID) [PMID 30833792]; GNPDA1 (BioGRID) [PMID 22658674]; GOLGA4 (BioGRID) [PMID 35831314]; GOLPH3L (BioGRID) [PMID 22658674]; GOPC (BioGRID) [PMID 22658674]; GOT1 (BioGRID) [PMID 22658674]; GPAT4 (BioGRID) [PMID 22658674]; GPBP1 (BioGRID) [PMID 29395067]; GPR161 (BioGRID) [PMID 22658674]; GREB1L (BioGRID) [PMID 22658674]; GRHPR (BioGRID) [PMID 22658674]; GRK2 (BioGRID) [PMID 22658674]; GRK5 (BioGRID) [PMID 22658674]; GRPEL1 (BioGRID) [PMID 22658674]; GRSF1 (BioGRID) [PMID 29395067, 32877691]; GRWD1 (BioGRID) [PMID 22658674]; GSPT2 (IntAct/BioGRID) [PMID 28514442, 33961781]; GSTM3 (BioGRID) [PMID 22658674]; GTF2E2 (BioGRID) [PMID 22658674].
MOV10 interacts with GTPBP1 (BioGRID) [PMID 29395067]; GUK1 (BioGRID) [PMID 22658674]; H1-1 (IntAct/BioGRID) [PMID 26186194, 28514442, 33961781]; H1-2 (BioGRID) [PMID 33961781]; H1-4 (IntAct/BioGRID) [PMID 28514442, 33961781]; H1-6 (IntAct/BioGRID) [PMID 28514442]; H2AC11 (BioGRID) [PMID 33961781]; H2AC13 (BioGRID) [PMID 33961781]; H2AC15 (BioGRID) [PMID 33961781]; H2AC16 (BioGRID) [PMID 33961781]; H2AC17 (BioGRID) [PMID 33961781]; H2AC4 (BioGRID) [PMID 22658674]; H2AC8 (BioGRID) [PMID 22658674]; H2BC17 (BioGRID) [PMID 22658674]; H3C1 (IntAct/BioGRID) [PMID 29568061]; H3C10 (IntAct/BioGRID) [PMID 29568061]; H3C11 (IntAct/BioGRID) [PMID 29568061]; H3C12 (IntAct/BioGRID) [PMID 29568061]; H3C2 (IntAct/BioGRID) [PMID 29568061]; H3C3 (IntAct/BioGRID) [PMID 29568061]; H3C4 (IntAct/BioGRID) [PMID 29568061]; H3C6 (IntAct/BioGRID) [PMID 29568061]; H3C7 (IntAct/BioGRID) [PMID 29568061]; H3C8 (IntAct/BioGRID) [PMID 29568061]; H4C5 (BioGRID) [PMID 22658674].
MOV10 interacts with HABP4 (BioGRID) [PMID 28695742]; HADH (BioGRID) [PMID 22658674]; HARS1 (BioGRID) [PMID 22658674]; HARS2 (BioGRID) [PMID 22658674]; HAUS4 (BioGRID) [PMID 22658674]; HAX1 (BioGRID) [PMID 32877691]; HDAC2 (BioGRID) [PMID 22658674]; HDAC7 (BioGRID) [PMID 22658674]; HDGF (BioGRID) [PMID 22658674]; HDHD3 (BioGRID) [PMID 22658674]; HEBP2 (BioGRID) [PMID 22658674]; HELZ (BioGRID) [PMID 29395067]; HERC3 (BioGRID) [PMID 22658674]; HERC4 (BioGRID) [PMID 22658674]; HEXIM1 (BioGRID) [PMID 22658674, 29845934]; HGS (BioGRID) [PMID 22658674]; HINFP (BioGRID) [PMID 22658674]; HIRA (BioGRID) [PMID 22658674]; HJURP (BioGRID) [PMID 22658674]; HLA-A (IntAct) [PMID 26439010]; HLX (BioGRID) [PMID 22658674]; HMG20A (BioGRID) [PMID 22658674]; HMGB2 (BioGRID) [PMID 22658674]; HMGB3 (BioGRID) [PMID 22658674]; HNF4A (BIND) [PMID 14988562].
MOV10 interacts with HNRNPA0 (IntAct/BioGRID) [PMID 30833792]; HNRNPA1 (IntAct/BioGRID) [PMID 17643375, 25324306, 26186194, 28514442]; HNRNPAB (BioGRID) [PMID 22658674]; HNRNPC (BioGRID) [PMID 33961781]; HNRNPCL1 (BioGRID) [PMID 33961781]; HNRNPCL2 (BioGRID) [PMID 33961781]; HNRNPD (BioGRID) [PMID 22658674]; HNRNPH2 (IntAct/BioGRID) [PMID 26496610]; HNRNPH3 (BioGRID) [PMID 22658674]; HNRNPM (BioGRID) [PMID 22658674]; HNRNPU (BioGRID) [PMID 33961781]; HNRNPUL2 (IntAct/BioGRID) [PMID 30833792, 33961781]; HRAS (BioGRID) [PMID 22658674]; HSD3B7 (BioGRID) [PMID 22658674]; HSPA1A (DIP) [PMID 20543829]; HSPA1B (DIP) [PMID 20543829]; HSPA4 (BioGRID) [PMID 22658674]; HSPA5 (DIP/BioGRID) [PMID 20543829, 22658674]; HSPA9 (BioGRID) [PMID 22658674]; HSPD1 (BioGRID) [PMID 22658674]; HYOU1 (BioGRID) [PMID 22658674]; IBTK (BioGRID) [PMID 29395067]; IDH1 (BioGRID) [PMID 22658674]; IDH3B (BioGRID) [PMID 22658674]; IER3IP1 (BioGRID) [PMID 22658674].
MOV10 interacts with IFI16 (IntAct/BioGRID) [PMID 25665578]; IFIT1 (IntAct/BioGRID) [PMID 21642987]; IFIT3 (IntAct/BioGRID) [PMID 21642987]; IFNGR1 (BioGRID) [PMID 22658674]; IFRD2 (BioGRID) [PMID 22658674]; IGF2BP1 (IntAct/DIP/BioGRID) [PMID 20543829, 22658674, 29395067, 35271311]; IGF2BP2 (BioGRID) [PMID 29395067]; IGF2BP3 (IntAct/BioGRID) [PMID 22658674, 29395067, 30833792]; ILF2 (IntAct/BioGRID) [PMID 22939629, 26186194, 28514442, 33961781]; ILF3 (BioGRID) [PMID 22939629]; ILK (BioGRID) [PMID 22658674]; INF2 (BioGRID) [PMID 22658674]; ING5 (BioGRID) [PMID 22658674]; INKA2 (BioGRID) [PMID 22658674]; INPP5K (BioGRID) [PMID 22658674]; INTS6 (BioGRID) [PMID 22658674]; IPO4 (BioGRID) [PMID 22658674]; ISOC2 (BioGRID) [PMID 22658674]; ISY1 (BioGRID) [PMID 22658674]; ITGA6 (BioGRID) [PMID 22658674]; ITPA (BioGRID) [PMID 22658674]; ITPK1 (BioGRID) [PMID 22658674]; IWS1 (BioGRID) [PMID 22658674]; JMJD4 (BioGRID) [PMID 22658674]; JMJD6 (BioGRID) [PMID 22658674].
MOV10 interacts with JMJD8 (BioGRID) [PMID 22658674]; JUN (IntAct) [PMID 25609649]; KANK1 (BioGRID) [PMID 22658674]; KDM3B (BioGRID) [PMID 22658674]; KDM4A (BioGRID) [PMID 22658674]; KDM4C (BioGRID) [PMID 22658674]; KHDC4 (BioGRID) [PMID 22658674]; KHDRBS2 (BioGRID) [PMID 17643375]; KIAA1671 (BioGRID) [PMID 29395067]; KIF14 (BioGRID) [PMID 31586073]; KIF18B (BioGRID) [PMID 22658674]; KIF1B (BioGRID) [PMID 29395067]; KIF1C (BioGRID) [PMID 29395067]; KIF20A (BioGRID) [PMID 31586073]; KIF21A (BioGRID) [PMID 22658674]; KIF22 (BioGRID) [PMID 22658674]; KIF23 (BioGRID) [PMID 22658674, 31586073]; KIF2C (BioGRID) [PMID 22658674]; KIF3B (BioGRID) [PMID 22658674]; KIF4A (BioGRID) [PMID 22658674]; KIFBP (BioGRID) [PMID 35831314]; KLF4 (IntAct/BioGRID) [PMID 35140242]; KLHDC10 (BioGRID) [PMID 22658674]; KLHDC3 (BioGRID) [PMID 22658674]; KLHDC4 (BioGRID) [PMID 22658674].
MOV10 interacts with KLHL7 (BioGRID) [PMID 22658674]; KNSTRN (BioGRID) [PMID 22658674]; KPNA5 (BioGRID) [PMID 22658674]; KRR1 (BioGRID) [PMID 33961781]; KYAT3 (BioGRID) [PMID 22658674]; LAMTOR3 (BioGRID) [PMID 22658674]; LAMTOR5 (BioGRID) [PMID 22658674]; LANCL2 (BioGRID) [PMID 22658674]; LARP1 (BioGRID) [PMID 30833792]; LARP1B (BioGRID) [PMID 29395067]; LARP4 (BioGRID) [PMID 29395067]; LARP4B (BioGRID) [PMID 29395067, 33961781]; LARP7 (BioGRID) [PMID 26725010, 29845934]; LETMD1 (BioGRID) [PMID 22658674]; LIG1 (BioGRID) [PMID 22658674]; LIG3 (BioGRID) [PMID 22658674]; LIMA1 (BioGRID) [PMID 22658674]; LIN28A (IntAct/BioGRID) [PMID 33961781, 34816099]; LIN28B (BioGRID) [PMID 33961781]; LIN7B (BioGRID) [PMID 22658674]; LIN9 (BioGRID) [PMID 22658674]; LINC01000 (BioGRID) [PMID 22658674]; LIPC (BioGRID) [PMID 22658674]; LIX1L (BioGRID) [PMID 22658674]; LMAN2 (BioGRID) [PMID 22658674].
MOV10 interacts with LMNA (BioGRID) [PMID 22658674]; LMO4 (BioGRID) [PMID 22658674]; LRBA (BioGRID) [PMID 22658674]; LRP8 (BioGRID) [PMID 22658674]; LRPPRC (BioGRID) [PMID 22658674]; LRRC42 (BioGRID) [PMID 22658674]; LRRC59 (BioGRID) [PMID 32788342]; LRRC61 (BioGRID) [PMID 22658674]; LRRC8E (BioGRID) [PMID 22658674]; LRRK2 (IntAct) [PMID 31046837]; LSG1 (BioGRID) [PMID 22658674]; LSM10 (BioGRID) [PMID 22658674]; LSM12 (BioGRID) [PMID 29395067]; LSM14A (BioGRID) [PMID 29395067]; LSM14B (BioGRID) [PMID 29395067]; LUC7L2 (IntAct/BioGRID) [PMID 26186194, 28514442, 33961781]; LUC7L3 (BioGRID) [PMID 22658674]; M6PR (BioGRID) [PMID 22658674]; MACF1 (BioGRID) [PMID 22658674]; MAD2L2 (BioGRID) [PMID 22658674]; MAGEB2 (BioGRID) [PMID 33961781]; MAGI1 (BioGRID) [PMID 22658674]; MAGT1 (BioGRID) [PMID 22658674]; MAN2B1 (BioGRID) [PMID 22658674]; MAP1B (BioGRID) [PMID 35831314].
MOV10 interacts with MAP1LC3A (IntAct) [PMID 20562859]; MAP3K14 (IntAct/BioGRID) [PMID 32707033]; MAP7 (BioGRID) [PMID 33961781]; MAP7D3 (BioGRID) [PMID 29395067]; MAPKAPK2 (BioGRID) [PMID 22658674]; MARF1 (BioGRID) [PMID 29395067]; MARVELD2 (BioGRID) [PMID 22658674]; MAST1 (IntAct/BioGRID) [PMID 32707033]; MATR3 (BioGRID) [PMID 29511296, 29884807]; MAZ (BioGRID) [PMID 22658674]; MBD1 (BioGRID) [PMID 22658674]; MBD4 (BioGRID) [PMID 22658674]; MBNL3 (BioGRID) [PMID 22658674]; MBTPS1 (BioGRID) [PMID 22658674]; MCM4 (BioGRID) [PMID 22658674]; MCMBP (BioGRID) [PMID 22658674]; MCRIP1 (BioGRID) [PMID 29395067]; MCRIP2 (BioGRID) [PMID 22658674]; MECR (BioGRID) [PMID 22658674]; MED28 (BioGRID) [PMID 22658674]; MED29 (BioGRID) [PMID 22658674]; MED31 (BioGRID) [PMID 22658674]; MED8 (BioGRID) [PMID 22658674]; MEF2D (BioGRID) [PMID 22658674]; MEN1 (BioGRID) [PMID 35850772].
MOV10 interacts with MEPCE (BioGRID) [PMID 29845934]; METTL3 (BioGRID) [PMID 22658674]; MEX3A (BioGRID) [PMID 29395067]; MEX3B (BioGRID) [PMID 29395067]; MICOS10 (BioGRID) [PMID 22658674]; MIEN1 (BioGRID) [PMID 22658674]; MIGA2 (BioGRID) [PMID 22658674]; MIR3652 (BioGRID) [PMID 22658674]; MKI67 (IntAct/BioGRID) [PMID 26949251]; MKNK1 (BioGRID) [PMID 22658674]; MKRN1 (BioGRID) [PMID 31640799]; MKRN2 (BioGRID) [PMID 29395067]; MKRN3 (BioGRID) [PMID 32460013, 34143182]; MLF2 (BioGRID) [PMID 22658674]; MLST8 (BioGRID) [PMID 22658674]; MNDA (IntAct/BioGRID) [PMID 25665578]; MORC4 (BioGRID) [PMID 22658674]; MPDU1 (BioGRID) [PMID 22658674]; MPHOSPH8 (BioGRID) [PMID 22658674]; MPV17 (BioGRID) [PMID 22658674]; MRPL11 (BioGRID) [PMID 22658674]; MRPL13 (BioGRID) [PMID 22658674]; MRPL15 (BioGRID) [PMID 22658674]; MRPL18 (BioGRID) [PMID 22658674]; MRPL2 (BioGRID) [PMID 33961781].
MOV10 interacts with MRPL22 (BioGRID) [PMID 22658674]; MRPL37 (BioGRID) [PMID 22658674]; MRPL49 (BioGRID) [PMID 22658674]; MRPL58 (IntAct/BioGRID) [PMID 20186120]; MRPS10 (BioGRID) [PMID 22658674, 22939629]; MRPS18B (BioGRID) [PMID 22658674]; MRPS18C (BioGRID) [PMID 22658674]; MRPS21 (BioGRID) [PMID 22658674, 22939629]; MRPS23 (BioGRID) [PMID 22658674]; MRPS25 (IntAct/BioGRID) [PMID 30833792]; MRPS26 (BioGRID) [PMID 22658674]; MRPS27 (BioGRID) [PMID 22658674]; MRPS34 (BioGRID) [PMID 22658674]; MRPS5 (BioGRID) [PMID 22658674]; MSL1 (BioGRID) [PMID 22658674]; MSRB1 (BioGRID) [PMID 22658674]; MSRB3 (BioGRID) [PMID 22658674]; MTCH2 (BioGRID) [PMID 32877691]; MTCL1 (BioGRID) [PMID 22658674]; MTFR1 (BioGRID) [PMID 22658674]; MTOR (BioGRID) [PMID 22658674]; MTR (BioGRID) [PMID 22658674]; MTRF1 (BioGRID) [PMID 22658674]; MTX2 (BioGRID) [PMID 22658674, 32877691]; MVK (BioGRID) [PMID 22658674].
MOV10 interacts with MXRA7 (BioGRID) [PMID 22658674]; MYC (BioGRID) [PMID 29467282, 35013218]; MYCN (BioGRID) [PMID 35013218]; MYDGF (BioGRID) [PMID 22658674]; MYO18A (BioGRID) [PMID 22658674]; MYO1E (BioGRID) [PMID 22658674, 22939629]; MYO6 (BioGRID) [PMID 22658674]; MYO9A (BioGRID) [PMID 22658674]; N4BP2 (BioGRID) [PMID 29395067]; NAB1 (BioGRID) [PMID 22658674]; NADK (BioGRID) [PMID 22658674]; NAP1L4 (BioGRID) [PMID 22658674]; NAPA (IntAct) [PMID 28877994]; NAPG (IntAct) [PMID 28877994]; NAXD (BioGRID) [PMID 22658674]; NBEAL2 (IntAct) [PMID 29187380]; NCAPD3 (BioGRID) [PMID 22658674]; NCBP1 (IntAct/BioGRID) [PMID 30833792, 32960270]; NCBP3 (IntAct) [PMID 32960270]; NCOA5 (BioGRID) [PMID 22658674]; NDE1 (BioGRID) [PMID 22658674]; NDUFS2 (BioGRID) [PMID 22658674]; NDUFS3 (BioGRID) [PMID 22658674]; NDUFS6 (BioGRID) [PMID 22658674]; NDUFV3 (BioGRID) [PMID 22658674].
MOV10 interacts with NEDD4L (BioGRID) [PMID 22658674]; NEIL1 (BioGRID) [PMID 33961781]; NF2 (BioGRID) [PMID 22658674]; NFATC2IP (BioGRID) [PMID 22658674]; NFATC3 (BioGRID) [PMID 22658674]; NFKB2 (BioGRID) [PMID 22658674]; NFX1 (BioGRID) [PMID 22658674, 29395067, 31059266]; NFYA (BioGRID) [PMID 22658674]; NIPSNAP1 (BioGRID) [PMID 22658674]; NIPSNAP2 (BioGRID) [PMID 22658674]; NKRF (BioGRID) [PMID 22658674]; NME4 (BioGRID) [PMID 22658674]; NOC2L (BioGRID) [PMID 22658674]; NOD1 (BioGRID) [PMID 22658674]; NOL6 (BioGRID) [PMID 22658674]; NOL8 (BioGRID) [PMID 22658674]; NOLC1 (BioGRID) [PMID 22658674]; NOMO2 (BioGRID) [PMID 22658674]; NOP14 (BioGRID) [PMID 22658674]; NOP2 (BioGRID) [PMID 22658674]; NOP53 (IntAct/BioGRID) [PMID 28514442, 33961781]; NOP56 (BioGRID) [PMID 22658674]; NORAD (BioGRID) [PMID 22658674]; NOTCH2NLA (BioGRID) [PMID 22658674]; NPLOC4 (BioGRID) [PMID 22658674].
MOV10 interacts with NPM1 (BioGRID) [PMID 22658674]; NPR2 (BioGRID) [PMID 22658674]; NPRL2 (BioGRID) [PMID 22658674]; NQO1 (BioGRID) [PMID 22658674]; NQO2 (BioGRID) [PMID 22658674]; NR2C2 (BioGRID) [PMID 30463901]; NR2F6 (BioGRID) [PMID 22658674]; NRDC (BioGRID) [PMID 22658674]; NSDHL (BioGRID) [PMID 22658674]; NT5C3B (BioGRID) [PMID 22658674]; NTHL1 (BioGRID) [PMID 22658674]; NTN4 (BioGRID) [PMID 22658674]; NTRK1 (BioGRID) [PMID 25921289]; NUDC (BioGRID) [PMID 22658674]; NUDT3 (BioGRID) [PMID 22658674]; NUMA1 (BioGRID) [PMID 22658674]; NUP205 (BioGRID) [PMID 22658674]; NUP42 (BioGRID) [PMID 29395067, 33961781]; NUTF2 (BioGRID) [PMID 22658674]; NVL (BioGRID) [PMID 22658674]; NXF2 (IntAct/BioGRID) [PMID 28514442]; NXF2B (IntAct/BioGRID) [PMID 28514442]; NYNRIN (BioGRID) [PMID 29395067]; OASL (IntAct/BioGRID) [PMID 30833792, 33961781]; OAZ2 (BioGRID) [PMID 22658674].
MOV10 interacts with OBI1 (BioGRID) [PMID 22658674]; OBSCN (BioGRID) [PMID 22658674]; OCIAD1 (BioGRID) [PMID 22658674]; OGDH (BioGRID) [PMID 22658674]; OGFOD2 (BioGRID) [PMID 22658674]; OSBP2 (BioGRID) [PMID 22658674]; OTUD4 (BioGRID) [PMID 29395067]; OTUD5 (BioGRID) [PMID 22658674]; OXA1L (BioGRID) [PMID 22658674]; P2RY2 (BioGRID) [PMID 22658674]; PA2G4 (BioGRID) [PMID 22658674]; PABPC1 (BioGRID) [PMID 29395067]; PABPC4 (BioGRID) [PMID 29395067]; PABPC5 (BioGRID) [PMID 33961781]; PACSIN2 (BioGRID) [PMID 22658674]; PAIP1 (BioGRID) [PMID 33961781]; PAIP2 (BioGRID) [PMID 29395067]; PAIP2B (BioGRID) [PMID 33961781]; PALB2 (BioGRID) [PMID 22658674]; PAN3 (BioGRID) [PMID 29395067]; PARP1 (BioGRID) [PMID 22658674, 35013556]; PARP12 (BioGRID) [PMID 29395067]; PATL1 (BioGRID) [PMID 29395067]; PAXBP1 (BioGRID) [PMID 22658674]; PBX2 (BioGRID) [PMID 22658674].